Structure: MSpppppp
Species: Caenorhabditis elegans
Database: WormBase anatomy annotations
Description: Embryonic cell of pedigree MSpppppp.
Identifier: WBbt:0006449
Parent terms: is a body wall muscle cell from MS lineage; is a embryonic cell; is a DMR muscle

Genes expressed here (4):
- ceh-41 (Homeobox domain-containing protein): WBPaper00040986
- egl-18 (Putative transcription factor egl-18): WBPaper00004833
- elt-6 (Transcription factor elt-6): WBPaper00004833
- hlh-1 (Myoblast determination protein 1 homolog): WBPaper00001358
